# lobula

Organism: Drosophila melanogaster
Source: FlyBase phenotype annotations (phenotypic class, or the anatomical structure affected)

Anterior domain of the adult lobula complex. It can be divided into six layers and houses many columnar neurons.

Genes whose perturbation gives this phenotype (19):
- Adar (Adenosine deaminase acting on RNA): Adar<P> PMID:11254668
- aos (argos): aos<A254Δ5> PMID:1628618; aos<A254Δ15> PMID:1628618
- bi (bifid): bi<omb-1> PMID:1741374
- br (broad): br<2Bc-2> PMID:9581286
- dock (dreadlocks): dock<04723> PMID:8646773
- egh (egghead): egh<7> PMID:16182276
- Eph (Eph receptor tyrosine kinase): Eph<KD> (third instar larval stage) PMID:22615969
- Ephrin (ephrin): Ephrin<RS5> (third instar larval stage) PMID:22615969
- ey (eyeless): ey<D1Da> PMID:11153010
- lz (lozenge): lz<s> PMID:8923295
- mbr (mushroom bodies reduced): mbr<1> PMID:8790424
- Met (Methoprene-tolerant): Met<27> PMID:20181742
- rol (reduced optic lobes): rol<1> PMID:11839276
- sd-9 (sd-9): sd-9<28> (somatic clone) PMID:14504225
- so (sine oculis): so<unspecified> PMID:6428950
- sol (small optic lobes): sol<1> PMID:6428950
- spongecake (spongecake): spongecake<1> PMID:9382801
- vam (vacuolar medulla): vam<KS74>
- vvl (ventral veins lacking): vvl<dfr-E82> (somatic clone) PMID:21303851

Identifier: FBbt:00003852
Synonyms: LO; Lob
Parent terms: is a anterior ectoderm derivative; is a synaptic neuropil domain; part of lobula complex
